GO term: L-serine biosynthetic process
Species: Sus scrofa
Database: Gene Ontology annotations
Description: The chemical reactions and pathways resulting in the formation of L-serine.
Identifier: GO:0006564
Synonyms: L-serine anabolism; L-serine biosynthesis; L-serine formation; L-serine synthesis
Parent terms: is a L-serine metabolic process; is a serine family amino acid biosynthetic process; is a proteinogenic amino acid biosynthetic process
Aspect: biological process
Evidence codes: IBA biological aspect of ancestor; IEA electronic annotation

Genes annotated directly (3):
- PSAT1 (phosphoserine aminotransferase 1): involved in, IEA
- PHGDH (phosphoglycerate dehydrogenase): involved in, IEA
- PSPH (phosphoserine phosphatase): involved in, IEA; IBA
